Organism: Sus scrofa
Source: Gene Ontology annotations
Aspect: cellular component
Evidence codes: IBA biological aspect of ancestor; IEA electronic annotation

Genes annotated directly (1):
- ELOB (elongin B): part of, IEA; IBA

GO term: VCB complex
A protein complex that possesses ubiquitin ligase activity; the complex is usually pentameric; for example, in mammals the subunits are pVHL, elongin B, elongin C, cullin-2 (Cul2), and Rbx1.
Identifier: GO:0030891
Synonyms: pVHL-elongin C-elongin B complex; VHL complex; von Hippel-Lindau tumor suppressor complex
Parent terms: is a cytoplasmic ubiquitin ligase complex
